# NEK2 (NIMA related kinase 2)

Organism: Homo sapiens
Source: KEA3, PhosphoNetworks.rawKSI library
Content: substrates found on protein microarrays (PhosphoNetworks)

Substrates (126):
ACAP2, AGFG2, AGGF1, AK2, ANKS1A, ASAP2, ASAP3, ATF6, BCL3, BFAR, CBFA2T3, CBX1, CCDC25, CENPS, CHEK2, CHGB, CIAO1, CRK, CSDC2, CSRP1, CSRP3, CSTF2T, CTTN, DNAJB2, EIF4B,
EIF4ENIF1, EIF4H, ERCC6L, ETFB, ETS1, ETV7, EXOSC3, FOXN3, GATA3, GDI2, GPBP1L1, HAGH, HCLS1, HLCS, HNRNPK, HSPA2, KHDC4, KHDRBS2, LAS1L, LIG1, MAGEB6, MAP2K7, MAP4K5, MDM4, MEIS2,
METTL3, MIS18BP1, MRE11, MTA1, MTCP1, MYRF, NAP1L1, NMRAL1, NOC2L, NRIP2, NUP133, NUP35, PCM1, PHAX, POP7, PPIE, PPP1R13L, PQBP1, PRDM10, PRDX1, PRKAR1A, PRKCD, PRPF8, PSMA6, PSMC3,
R3HDM2, RBM12, RBM17, RBPMS, RECQL, RPA2, RPS6KA2, RXRG, SAFB2, SARS1, SERBP1, SF3B4, SMPX, SNAI1, SNRNP70, SOX9, SRA1, SRRM3, SRSF1, SRSF4, SRXN1, SSBP3, SSBP4, STIP1, STUB1,
TCEAL6, TERF2IP, TFPT, THUMPD1, TMSB4XP8, TPI1, TRIM24, TRIM26, TRIP10, UBB, UBXN1, VCF1, WDR45B, XPA, XRCC1, XRCC4, YME1L1, YWHAH, ZBTB18, ZC3H7A, ZCCHC8, ZCRB1, ZHX1, ZMYM3, ZNF428,
ZYX
